GO term: negative regulation of cellular response to growth factor stimulus
Species: Gallus gallus
Database: Gene Ontology annotations
Description: Any process that decreases the rate, frequency, or extent of a change in state or activity of a cell (in terms of movement, secretion, enzyme production, gene expression, etc.) as a result of a growth factor stimulus.
Identifier: GO:0090288
Parent terms: is a negative regulation of response to stimulus; is a regulation of cellular response to growth factor stimulus
Regulates: negatively regulates cellular response to growth factor stimulus
Child terms with annotated genes: negative regulation of BMP signaling pathway (32); negative regulation of vascular endothelial growth factor receptor signaling pathway (8); negative regulation of fibroblast growth factor receptor signaling pathway (10); negative regulation of neurotrophin TRK receptor signaling pathway (2); negative regulation of cellular response to vascular endothelial growth factor stimulus (6); negative regulation of cellular response to hepatocyte growth factor stimulus (1)
Aspect: biological process
Evidence codes: IEA electronic annotation

Genes annotated directly (2):
- CASK (calcium/calmodulin dependent serine protein kinase): involved in, IEA
- SLIT2 (slit guidance ligand 2): involved in, IEA

Further genes annotated to more specific terms (56):
NR2F2, SKOR1, CHRDL2, NOTCH1, SEMA6A, SHISA2, SULF2, ADAMTS12, SKIL, MMRN2, NOG, SOST, PTPN1, HTRA3, SMURF2, HHEX, SPRY4, GREM1, SKI, SULF1, GPC1, CREB3L1, NOG2, NEDD4, SPRY2,
EPN2, ATP2B4, HIPK2, A0A8V0YA64, SOSTDC1, VWC2L, LEMD3, CHRDL1, LRP2, THBS1, DAB2IP, SPRY1, CER1, RBPMS2, GPR155, CHRD, SORL1, AGT, TMEM53, AGTR2, SMAD6, TNFAIP6, LOC693258, TRIM33, SPG20,
PDCD6, HGS, SPRY3, SHH, FBN1, VWC2
